Organism: Candida albicans SC5314
Source: Gene Ontology annotations
Aspect: biological process
Evidence codes: IBA biological aspect of ancestor

Genes annotated directly: involved in, IBA (4):
SHE9, CAALFM_C403320WA, CAALFM_C301170WA, TAZ1

Further genes annotated to more specific terms (15):
- TIM9 (protein transporter)
- TIM13 (protein translocase subunit)
- TOM70 (protein channel)
- CAALFM_CR05970CA (bifunctional AAA family ATPase chaperone/translocase)
- CAALFM_C306050CA (uncharacterized protein)
- CAALFM_CR07370WA (uncharacterized protein)
- CAALFM_C100460WA (uncharacterized protein)
- TIM10 (protein transporter)
- CAALFM_C105490CA (uncharacterized protein)
- CAALFM_C111760CA (uncharacterized protein)
- TIM12 (Tim12p)
- CAALFM_C701600WA (membrane insertase)
- CAALFM_CR03530WA (uncharacterized protein)
- CAALFM_C504620CA (membrane insertase)
- TIM22 (translocation channel protein)

GO term: inner mitochondrial membrane organization
A process that is carried out at the cellular level which results in the assembly, arrangement of constituent parts, or disassembly of the mitochondrial inner membrane.
Identifier: GO:0007007
Synonyms: inner mitochondrial membrane organisation; mitochondrial inner membrane organization
Parent terms: is a mitochondrial membrane organization
Child terms with annotated genes: protein insertion into mitochondrial inner membrane from matrix (4); cristae formation (4); protein insertion into mitochondrial inner membrane (7)
